# PCID2 (PCI domain-containing protein 2)

Organism: Drosophila melanogaster
Source: ChIP-Atlas target genes
Method: ChIP-seq peaks within 1 kb of the transcription start site, averaged over public experiments; at most 1,000 genes are listed

Genes ranked by mean peak score (18):
CG12581 ORY alpha-Man-IIb JYalpha CG3894 CG12848 CG17698 LysX Aplip1 puc CG31279 Ste12DOR tud fdl Ste:CG33247 Ste:CG33243 Ste:CG33239 Ste:CG33237
